Organism: Homo sapiens
Source: miEAA, miRTarBase mature

microRNAs (3):
hsa-miR-3145-3p hsa-miR-4681 hsa-miR-602

microRNA set: ZNF396
